Organism: Mus musculus
Source: Mouse Genome Informatics, Mammalian Phenotype annotations of single-gene genotypes
Further genes annotated only to more specific terms: 787

Genes whose perturbation gives this phenotype (64):
- Acp2 (acid phosphatase 2, lysosomal): Acp2<tm1Psa>/Acp2<tm1Psa> PMID:9228031
- b2b386.2Clo: b2b386.2Clo/b2b386.2Clo
- Bmal1 (basic helix-loop-helix ARNT like 1): Bmal1<tm1Bra>/Bmal1<tm1Bra> PMID:15739187
- Bmper (BMP-binding endothelial regulator): Bmper<tm1Emdr>/Bmper<tm1Emdr> PMID:18789316
- Cacna1s (calcium channel, voltage-dependent, L type, alpha 1S subunit): Cacna1s<mdg>/Cacna1s<mdg> PMID:14300095
- Cacna2d2 (calcium channel, voltage-dependent, alpha 2/delta subunit 2): Cacna2d2<du>/Cacna2d2<du> PMID:4177347
- Ccn2 (cellular communication network factor 2): Ccn2<tm1Kml>/Ccn2<tm1Kml> PMID:12736220
- Cep57 (centrosomal protein 57): Cep57<em1Jvd>/Cep57<em1Jvd> PMID:30035751
- Chst11 (carbohydrate sulfotransferase 11): Chst11<Gt(PT-1)1Wran>/Chst11<Gt(PT-1)1Wran> PMID:16079159
- Cilk1 (ciliogenesis associated kinase 1): Cilk1<tm1.1Zfu>/Cilk1<tm1.1Zfu> PMID:29098359
- Clcn1 (chloride channel, voltage-sensitive 1): Clcn1<m1Btlr>/Clcn1<m1Btlr> PMID:34142127; Clcn1<em1Btlr>/Clcn1<em1Btlr> PMID:34142127
- Col12a1 (collagen, type XII, alpha 1): Col12a1<tm1Debi>/Col12a1<tm1Debi> PMID:21670218
- Col1a1 (collagen, type I, alpha 1): Col1a1<M1Jrt>/Col1a1<+> PMID:26277094
- Cxxc5 (CXXC finger 5): Cxxc5<tm1Kych>/Cxxc5<tm1Kych> PMID:25633194
- cy (crinkly tail): cy/cy PMID:536693
- Cyp2c23 (cytochrome P450, family 2, subfamily c, polypeptide 23): b2b386Clo/b2b386Clo
- Dmd (dystrophin, muscular dystrophy): Dmd<mdx>/Dmd<mdx> PMID:17668421
- Dnaaf3 (dynein, axonemal assembly factor 3): Dnaaf3<b2b1739Clo>/Dnaaf3<b2b1739Clo>
- Dnah11 (dynein, axonemal, heavy chain 11): Dnah11<b2b1775Clo>/Dnah11<b2b1775Clo>
- Dsht: Dsht/Dsht<+>
- dup (dumpy-Oda): dup/dup
- Fgfr3 (fibroblast growth factor receptor 3): Fgfr3<tm1.1(FGFR3*)Ytc>/Fgfr3<tm1.1(FGFR3*)Ytc> PMID:28230213; Fgfr3<tm1.1(FGFR3*)Ytc>/Fgfr3<+> PMID:28230213
- Flnb (filamin, beta): Flnb<Gt(BGB085)Byg>/Flnb<Gt(BGB085)Byg> PMID:17360453
- Galc (galactosylceramidase): Galc<m4Btlr>/Galc<m4Btlr> PMID:34142127
- Gdf11 (growth differentiation factor 11): Gdf11<tm1Sjl>/Gdf11<tm1Sjl> PMID:18519639
- Glrb (glycine receptor, beta subunit): Glrb<spa>/Glrb<spa> PMID:4323808
- Gt(ROSA)26Sor (gene trap ROSA 26, Philippe Soriano): Gt(ROSA)26Sor<tm3(tetO-EGFP,-RNAi:T)Bgh>/Gt(ROSA)26Sor PMID:22995555
- Hes7 (hes family bHLH transcription factor 7): Hes7<tm2.1Dihz>/Hes7<tm2.1Dihz> PMID:22326607; Hes7<tm1Kag>/Hes7<tm2.1Dihz> PMID:22326607; Hes7<M1Btlr>/Hes7<+> PMID:34142127
- Hgs (HGF-regulated tyrosine kinase substrate): Hgs<tn>/Hgs<tn> PMID:6024256
- Hhat (hedgehog acyltransferase): Hhat<Tg(TFAP2A-cre)1Will>/Hhat<Tg(TFAP2A-cre)1Will> PMID:23055936
- Hip1 (huntingtin interacting protein 1): Hip1<tm5.1(HIP1)Tsr>/Hip1<tm5.1(HIP1)Tsr> PMID:30224518
- Hoxb13 (homeobox B13): Hoxb13<tm2Mrc>/Hoxb13<tm2Mrc> PMID:12679105; Hoxb13<tm1Mrc>/Hoxb13<tm1Mrc> PMID:12679105; Hoxb13<tm3Mrc>/Hoxb13<tm3Mrc> PMID:12679105; 1 more
- Hoxb8 (homeobox B8): Hoxb8<tm1Jdes>/Hoxb8<tm1Jdes> PMID:10559485
- Hspg2 (perlecan (heparan sulfate proteoglycan 2)): Hspg2<tm1Rdgr>/Hspg2<tm1Rdgr> PMID:17213231
- Idh2 (isocitrate dehydrogenase 2 (NADP+), mitochondrial): Idh2<tm1Jwpk>/Idh2<tm1Jwpk> PMID:29527922
- kkt (kyphoscoliosis kinked tail): kkt/kkt PMID:10656775
- Large1 (LARGE xylosyl- and glucuronyltransferase 1): Large1<m1Btlr>/Large1<m1Btlr> PMID:34142127
- Loxl3 (lysyl oxidase-like 3): Loxl3<tm1.1Jgao>/Loxl3<tm1.1Jgao> PMID:26307084
- Mbtd1 (mbt domain containing 1): Mbtd1<tm1Homy>/Mbtd1<tm1Homy> PMID:21252303
- Mllt3 (myeloid/lymphoid or mixed-lineage leukemia; translocated to, 3): Mllt3<tm1Thr>/Mllt3<tm1Thr> PMID:12242306
- Mv (malformed vertebrae): Mv/Mv PMID:1180391
- Nkx3-2 (NK3 homeobox 2): Nkx3-2<tm1(cre)Wez>/Nkx3-2<tm1(cre)Wez> PMID:19208343
- Npr3 (natriuretic peptide receptor 3): Npr3<lgj-3J>/Npr3<lgj-3J>
- Nsdhl (NAD(P) dependent steroid dehydrogenase-like): Nsdhl<Bpa-3H>/Nsdhl<+>; Nsdhl<Bpa-4H>/Nsdhl<+>
- pad (paddle): pad/pad
- Pax1 (paired box 1): Pax1<un-ex>/Pax1<un-ex>; Pax1<un-ex>/Pax1<un-ex> PMID:7875377; Pax1<tm1Neu>/Pax1<tm1Neu> PMID:9671740
- Pcsk5 (proprotein convertase subtilisin/kexin type 5): Pcsk5<vcc>/Pcsk5<vcc> PMID:18519639; Pcsk5<tm2.1Prat>/Pcsk5<vcc> PMID:18519639
- Pmm2 (phosphomannomutase 2): Pmm2<tm1.1Jins>/Pmm2<tm2.1Jins> PMID:27053713
- Pofut1 (protein O-fucosyltransferase 1): Pofut1<cax>/Pofut1<cax> PMID:19161597
- Psen1 (presenilin 1): Psen1<tm1Hko>/Psen1<tm1Hko> PMID:11262239; Psen1<tm1Shs>/Psen1<tm1Shs> PMID:11262239; Psen1<tm2Psgh>/Psen1<tm2Psgh> PMID:11804702
- Psma5 (proteasome subunit alpha 5): Psma5<m1Btlr>/Psma5<m1Btlr> PMID:34142127
- Rc3h1 (RING CCCH (C3H) domains 1): Rc3h1<tm1.2Mass>/Rc3h1<tm1.2Mass> PMID:21844204
- Rf (rib fusion): Rf/Rf<+>; Rf/Rf
- Ror2 (receptor tyrosine kinase-like orphan receptor 2): Ror2<tm1Gdy>/Ror2<tm1Gdy> PMID:10700181
- sb (stub): sb/sb
- Scs: Scs/Scs; Scs/+
- Scube3 (signal peptide, CUB domain, EGF-like 3): Scube3<m1Btlr>/Scube3<m1Btlr> PMID:34142127
- Sik3 (SIK family kinase 3): Sik3<tm1Htake>/Sik3<tm1Htake> PMID:22318228
- Slc29a1 (solute carrier family 29 (nucleoside transporters), member 1): Slc29a1<tm1Msg>/Slc29a1<tm1Msg> PMID:27237608
- sno (snubnose): sno/sno PMID:782223
- Sspo (SCO-spondin): Sspo<em1Lehm>/Sspo<em1Lehm> PMID:38049798
- Tbx6 (T-box 6): Tbx6<rv>/Tbx6<rv> PMID:4073528
- Tent5a (terminal nucleotidyltransferase 5A): Tent5a<m1Mhda>/Tent5a<m1Mhda> PMID:26803617
- Traf4 (TNF receptor associated factor 4): Traf4<tm1Mrio>/Traf4<tm1Mrio> PMID:11943846

Phenotype: abnormal vertebral column morphology
any structural anomaly of the complete structure forming the rostral-caudal axis of the skeleton formed from the alternating segments of vertebra and intervertebral discs which support the spinal cord
Identifier: MP:0004703
Synonyms: abnormal backbone morphology; abnormal spinal column morphology; abnormal spine morphology
Parent terms: is a abnormal axial skeleton morphology
Child terms with annotated genes: abnormal vertebrae morphology (601); abnormal intervertebral disk morphology (75); abnormal spine curvature (326); short vertebral column (19); abnormal costovertebral joint morphology (15); elongated vertebral column (1); meningomyelocele (3); abnormal sacrum morphology (5); abnormal coccyx morphology (3); spinal stenosis (1); abnormal posterior longitudinal ligament morphology (1); spondylolysis (1)
